# MEK1/Map2k1

Organism: Mus musculus
Source: PTMsigDB
Category: kinase substrate sites curated by PhosphoSitePlus

Substrates and sites (3):
- Mapk3 (mitogen-activated protein kinase 3): T203; Y205
- Mapk1 (mitogen-activated protein kinase 1): Y185; T183
- Myod1 (myogenic differentiation 1): Y156
